H3K18ac_H1 (part 2 of 2)
Homo sapiens, Harmonizome dataset Roadmap Epigenomics Histone Modification Site Profiles

Set type: histone modification site profile
Association: gene-histone modification site profile associations by modification of histone near gene in cell or tissue
Measurement: histone DNA-binding by ChIP-seq

Genes, continued:
MPST, MPV17, MPZL3, MRAP2, MRFAP1, MRFAP1L1, MRGBP, MRNIP, MRPL1, MRPL11, MRPL13, MRPL17, MRPL19, MRPL2, MRPL22, MRPL23, MRPL24, MRPL27, MRPL3, MRPL30, MRPL32, MRPL33, MRPL37, MRPL4, MRPL41,
MRPL42, MRPL43, MRPL45P2, MRPL47, MRPL53, MRPL54, MRPL58, MRPS11, MRPS12, MRPS15, MRPS16, MRPS18C, MRPS2, MRPS21, MRPS24, MRPS25, MRPS26, MRPS27, MRPS28, MRPS30, MRPS33, MRPS35, MRPS5, MRPS6, MRPS7,
MRPS9, MRRF, MRTFA, MRTFB, MRTO4, MSANTD1, MSC, MSH3, MSI2, MSL2, MSL3, MSMO1, MSRB2, MSRB3, MSX2P1, MT1DP, MT1F, MT1M, MT2A, MTAP, MTARC1, MTBP, MTCH1, MTCH2, MTCL1,
MTCL3, MTDH, MTERF2, MTERF3, MTF1, MTF2, MTFR1, MTFR1L, MTG1, MTHFD2L, MTHFS, MTHFSD, MTIF2, MTIF3, MTMR10, MTMR7, MTMR9, MTNAP1, MTO1, MTPAP, MTR, MTREX, MTRFR, MTUS1, MTX2,
MTX3, MUM1, MUTYH, MVB12A, MVB12B, MVK, MXRA5, MYADM, MYBBP1A, MYBL1, MYBL2, MYC, MYD88, MYEOV, MYH10, MYH7B, MYL12A, MYL6B, MYL9, MYLK-AS1, MYO1F, MYO3A, MYO5A, MYO5C, MYO6,
MYO9A, MYO9B, MYOF, MYPOP, MYRF, MYRIP, MYSM1, MZT2A, N4BP2, N4BP2L2, NAA15, NAA30, NAA35, NAA40, NAA50, NAALAD2, NAB1, NADK2, NADSYN1, NAF1, NAGK, NAIF1, NAMPT, NANP, NANS,
NAP1L2, NAP1L4, NAPA, NARS2, NAT14, NAV2-AS4, NBAS, NBN, NBPF1, NBPF3, NBR2, NCAPD2, NCAPD3, NCAPG, NCAPH, NCDN, NCKIPSD, NCOA2, NCOA3, NCOA7, NCR1, NDC80, NDE1, NDFIP1, NDFIP2,
NDNF, NDRG1, NDRG2, NDUFA1, NDUFA10, NDUFA11, NDUFA12, NDUFA13, NDUFA3, NDUFA6, NDUFA7, NDUFA8, NDUFA9, NDUFAF2, NDUFAF4, NDUFAF5, NDUFAF6, NDUFAF7, NDUFB10, NDUFB11, NDUFB2, NDUFB3, NDUFB5, NDUFB6, NDUFB8,
NDUFB9, NDUFS1, NDUFS2, NDUFS4, NDUFS5, NDUFS8, NDUFV3, NEAT1, NECAB1, NECAB3, NECAP1, NECAP2, NEDD8, NEDD8-MDP1, NEFL, NEFM, NEK11, NEK2, NEK4, NEK9, NELFA, NET1, NEU3, NEURL3, NEUROG1,
NEUROG3, NFAT5, NFATC3, NFKB1, NFKB2, NFKBIA, NFKBIL1, NFS1, NFU1, NFXL1, NFYA, NGDN, NGF, NGRN, NHEJ1, NHLRC2, NHP2, NHSL2, NICN1, NICOL1, NID1, NIF3L1, NINJ1, NINL, NIPSNAP1,
NIPSNAP2, NIPSNAP3A, NIPSNAP3B, NIT1, NIT2, NKAIN1, NKAIN3, NKAIN4, NKAPD1, NKIRAS2, NKX6-2, NLE1, NLN, NLRP14, NMB, NME1, NME1-NME2, NME3, NME6, NMRK1, NMRK2, NMT1, NMU, NNT, NOD1,
NOL12, NOL3, NOL4, NOL7, NOL8, NOLC1, NOP10, NOP14-AS1, NOP16, NOP2, NOP56, NOP58, NOPCHAP1, NOVA1, NOVA2, NOXA1, NPAT, NPBWR1, NPC1, NPHP3, NPHP3-ACAD11, NPHP3-AS1, NPM1, NPM2, NPPC,
NPRL2, NPY2R, NQO1, NR1D1, NR2C2, NR2E1, NR3C2, NRAS, NRBP1, NRDC, NRROS, NSD1, NSD2, NSG1, NSL1, NSRP1, NSUN2, NSUN3, NSUN4, NT5C, NT5C3A, NT5C3B, NT5DC3, NT5M, NTAQ1,
NTF3, NTMT1, NTPCR, NTRK3, NUB1, NUBP1, NUCB2, NUCKS1, NUCLEOLIN, NUDC, NUDCD1, NUDCD3, NUDT12, NUDT14, NUDT16, NUDT16L1, NUDT17, NUDT22, NUDT4, NUDT4B, NUDT5, NUDT6, NUDT7, NUF2, NUFIP2,
NUMBL, NUP133, NUP153, NUP155, NUP160, NUP188, NUP210, NUP214, NUP42, NUP43, NUP58, NUP85, NUP88, NUP93, NUS1, NUTF2, NVL, NYAP1, OARD1, OBSL1, OCIAD1, ODAD2, ODC1, ODF2L, ODR4,
OFD1, OGA, OGDH, OGFOD2, OGFOD3, OGFRL1, OGG1, OGT, OIP5-AS1, OLFM2, OLFML2A, OLFML3, OOEP, OPA1, OPA3, OPHN1, OPN3, OPN5, OPRD1, OPTN, ORC1, ORC2, ORC3, ORC6, ORMDL1,
ORMDL2, ORMDL3, OSBP2, OSBPL11, OSBPL5, OSBPL6, OSBPL8, OSBPL9, OSCP1, OSER1, OSGEP, OSGEPL1, OST4, OSTC, OSTF1, OSTM1, OTUD1, OTUD3, OTUD6B, OTUD7B, OTULIN, OTULINL, OTX1, OTX2, OVOL2,
OXA1L, OXLD1, OXNAD1, OXR1, OXSR1, OXTR, P2RY2, P4HA1, P4HA2, PA2G4, PAAF1, PABIR1, PABIR2, PABPC1, PABPC4L, PACC1, PACS1, PACS2, PACSIN1, PACSIN2, PACSIN3, PADI2, PAF1, PAFAH1B1, PAFAH1B2,
PAFAH1B3, PAFAH2, PAH, PAIP2B, PAK3, PAK6-AS1, PALD1, PALM2AKAP2, PALM3, PALS1, PALS2, PAM, PANK3, PANX2, PAPOLA, PAPOLG, PAPSS1, PAQR3, PAQR8, PAQR9, PARD3, PARD3B, PARD6A, PARL, PARM1,
PARP14, PARP3, PARP4, PARPBP, PARVA, PATJ, PAWR, PAX6, PAX8, PAXBP1, PAXIP1, PBK, PBLD, PBRM1, PBX3, PC, PCBD2, PCBP1, PCCA, PCCB, PCDH20, PCDH7, PCDHAC1, PCDHAC2, PCDHB1,
PCDHB15, PCF11, PCGF6, PCID2, PCIF1, PCK2, PCLAF, PCLO, PCMTD1, PCMTD2, PCNA-AS1, PCNP, PCNT, PCNX4, PCSK4, PCYOX1, PCYT1A, PDAP1, PDCD10, PDCD2L, PDCD4, PDCD5, PDCD6IP, PDCL, PDCL3,
PDE1B, PDE3A, PDE3B, PDE4A, PDE6B, PDE6D, PDE7A, PDE8A, PDF, PDGFD, PDIA3, PDIK1L, PDK3, PDLIM2, PDP1, PDS5A, PDSS1, PDXDC1, PDXDC2P-NPIPB14P, PDXK, PDXP, PDZD7, PDZD8, PDZRN3, PEAK1,
PEBP1, PECR, PEG10, PELI3, PELO, PEMT, PEPD, PERP, PES1, PET117, PEX1, PEX11G, PEX13, PEX2, PEX26, PEX39, PEX5, PEX7, PFDN1, PFDN2, PFKM, PFN1, PGAM2, PGAM5, PGAP1,
PGAP4, PGBD2, PGD, PGGT1B, PGK1, PGLS, PGM1, PGM2, PGM2L1, PGM3, PGPEP1, PGRMC1, PHACTR4, PHB1, PHB2, PHF10, PHF14, PHF21A, PHF7, PHIP, PHKA1, PHKB, PHKG2, PHLDA3, PHLDB3,
PHOX2A, PHOX2B, PHTF1, PHYHD1, PHYHIPL, PI16, PI4K2B, PI4KA, PI4KB, PIAS3, PIAS4, PIBF1, PIEZO2, PIGF, PIGG, PIGK, PIGM, PIGN, PIGP, PIGU, PIH1D2, PIK3R1, PILRB, PIMREG, PIN4,
PINK1, PIP4K2A, PIP4K2B, PIP4P2, PIP5K1A, PIP5K1B, PIRT, PITHD1, PITPNB, PITPNC1, PITPNM1, PITPNM3, PJVK, PKD2, PKHD1L1, PKIB, PKIG, PKMYT1, PKN3, PKNOX2, PKP3, PLA2G3, PLA2G4D, PLA2G6, PLAC9,
PLAG1, PLAGL1, PLAUR, PLBD1, PLCB2, PLCG1, PLD2, PLD5, PLEKHA1, PLEKHA5, PLEKHA8, PLEKHA8P1, PLEKHG3, PLEKHG5, PLEKHH2, PLEKHH3, PLEKHJ1, PLEKHM2, PLEKHM3, PLEKHO1, PLGRKT, PLK3, PLK4, PLOD1, PLOD3,
PLPBP, PLPP2, PLPP6, PLPPR1, PLPPR4, PLPPR5, PLRG1, PLXDC2, PMEL, PML, PMM1, PMPCA, PMS1, PMS2, PNKD, PNMA8A, PNMT, PNN, PNO1, PNPLA2, PNPLA3, PNPLA4, PNPLA6, PNRC1, POC1A,
POC5, POFUT3, POGLUT1, POGLUT3, POGZ, POLA2, POLD1, POLD2, POLD4, POLE3, POLE4, POLG, POLG2, POLI, POLL, POLM, POLR1A, POLR1C, POLR1E, POLR1H, POLR2G, POLR2I, POLR2M, POLR3A, POLR3C,
POLR3D, POLR3E, POLR3H, POLR3K, POMP, PON2, POP7, POPDC1, PORCN, POU2AF3, PPCS, PPFIA1, PPFIA2, PPFIBP2, PPIA, PPIB, PPID, PPIH, PPIL1, PPIL3, PPIL6, PPM1A, PPM1B, PPM1G, PPME1,
PPP1CB, PPP1CC, PPP1R14B, PPP1R15B, PPP1R16A, PPP1R1A, PPP1R1B, PPP1R36, PPP1R3C, PPP1R3D, PPP1R3F, PPP1R3G, PPP1R42, PPP1R8, PPP1R9B, PPP2CA, PPP2CB, PPP2R2A, PPP2R3A, PPP2R3B, PPP2R3C, PPP2R5A, PPP2R5B, PPP2R5E, PPP4R1L,
PPP4R2, PPP4R3A, PPP4R3B, PPP4R4, PPP5C, PPP6R3, PPT1, PPTC7, PPWD1, PRC1, PRCC, PRCD, PRDM10, PRDM4, PRDM5, PRDX2, PRDX4, PRDX5, PRELID1, PRELID2, PRELP, PREP, PREPL, PREX2, PRH1-PRR4,
PRICKLE1, PRICKLE3, PRICKLE4, PRIM1, PRIM2, PRKAA1, PRKAA2, PRKAB2, PRKACB, PRKAG1, PRKAR1B, PRKAR2B, PRKCG, PRKCH, PRKDC, PRKRA, PRKRIP1, PRKX, PRLR, PRMT1, PRMT2IP, PRMT7, PRMT9, PRNP, PROP1,
PRORP, PROSER2, PRPF3, PRPF31, PRPF38A, PRPF38B, PRPF40B, PRPS2, PRPSAP1, PRR14, PRR15L, PRRC1, PRRG3, PRRX1, PRSS35, PRSS36, PRUNE2, PRXL2A, PRXL2B, PRXL2C, PSAP, PSCA, PSD3, PSENEN, PSMA1,
PSMA4, PSMA5, PSMB2, PSMB4, PSMC1, PSMC3, PSMC3IP, PSMC5, PSMC6, PSMD11, PSMD13, PSMD14, PSMD2, PSMD5, PSMD6, PSMD7, PSMD9, PSME1, PSME2, PSME3, PSME3IP1, PSME4, PSMG1, PSMG3, PSORS1C2,
PSPH, PSRC1, PTBP2, PTBP3, PTCD1, PTCD2, PTCD3, PTDSS1, PTENP1, PTER, PTGDR, PTGER1, PTGER3, PTGES, PTGES3, PTGR1, PTGR2, PTGR3, PTGS2, PTK2, PTK7, PTOV1, PTPDC1, PTPMT1, PTPN1,
PTPN12, PTPN13, PTPN14, PTPN18, PTPN2, PTPN4, PTPN5, PTPN7, PTPN9, PTPRG, PTRH2, PTRHD1, PTS, PUS10, PVALB, PVALEF, PXDN, PXDNL, PXT1, PYCR1, PYCR2, PYGL, PYM1, QARS, QNG1,
QPCTL, QRICH1, QRSL1, QSER1, QSOX1, R3HCC1L, R3HDM1, RAB10, RAB11A, RAB11FIP2, RAB12, RAB13, RAB18, RAB19, RAB1A, RAB1B, RAB20, RAB21, RAB22A, RAB23, RAB27B, RAB28, RAB2A, RAB30, RAB31,
RAB33B, RAB3IP, RAB40C, RAB4A, RAB4B, RAB4B-EGLN2, RAB5C, RAB5IF, RABEP2, RABEPK, RABGAP1, RABGEF1, RABL3, RABL6, RAD1, RAD17, RAD21-AS1, RAD50, RAD51, RAD51AP1, RAD51AP2, RAD51D, RAD52, RAD54B, RAD54L,
RAD9A, RAD9B, RAE1, RALA, RALBP1, RALGAPA2, RALY, RALYL, RAMAC, RAMP1, RAMP2, RANBP1, RANBP2, RANBP6, RANBP9, RANGRF, RAP1A, RAP1GDS1, RAP2A, RAP2B, RAPGEF3, RAPGEF5, RAPGEF6, RARG, RARS2,
RASA1, RASA2, RASAL1, RASAL2, RASD1, RASGRP4, RASSF10, RASSF2, RASSF3, RASSF5, RAVER2, RBBP4, RBBP8, RBBP8NL, RBBP9, RBCK1, RBFA, RBFOX2, RBIS, RBKS, RBL1, RBL2, RBM10, RBM12, RBM12B,
RBM15, RBM18, RBM22, RBM23, RBM25, RBM26-AS1, RBM27, RBM3, RBM33, RBM34, RBM39, RBM4, RBM43, RBM6, RBM7, RBM8A, RBMX, RBMXL1, RBSN, RBX1, RCAN3, RCAN3AS, RCBTB1, RCBTB2, RCC1L,
RCE1, RCN2, RDH10, RDX, RECK, REEP4, REEP5, REL, RELA, RELCH, RELL1, REM2, RETREG3, REV3L, REXO2, RFC1, RFC2, RFC4, RFFL, RFK, RFT1, RFX1, RFX3, RFX5, RFXANK,
RFXAP, RGL1, RGMA, RGMB, RGS10, RGS17, RGS2, RGS5, RGS7BP, RHBDD1, RHBDD2, RHBDD3, RHBDL1, RHBDL2, RHEBL1, RHOA, RHOBTB1, RHOG, RHOH, RHOJ, RHOT1, RHPN1, RHPN1-AS1, RHPN2, RIBC2,
RIC3, RIC8B, RICTOR, RILPL1, RIMKLA, RIMS1, RIMS2, RIN1, RIN3, RING1, RIOX2, RIPPLY2, RIT1, RITA1, RLF, RLIG1, RMC1, RMDN1, RMI1, RMI2, RMND1, RMND5A, RMP64, RNASEH1, RNASEH2A,
RNASEH2C, RNASEL, RNASET2, RNF111, RNF112, RNF113A, RNF114, RNF115, RNF121, RNF123, RNF126, RNF135, RNF139, RNF145, RNF149, RNF167, RNF168, RNF169, RNF170, RNF181, RNF19B, RNF2, RNF214, RNF216P1, RNF25,
RNF32, RNF32-DT, RNF34, RNF38, RNF4, RNF43, RNF6, RNFT1, RNFT2, RNH1, RNPC3, RNPS1, RNU11, RNU4ATAC, RNU6ATAC, RO60, ROBO2, ROCK1, ROCK2, ROGDI, ROMO1, ROPN1L, RORA, RPA1, RPAIN,
RPAP1, RPAP2, RPAP3, RPGRIP1L, RPH3AL, RPIA, RPL10, RPL12, RPL13, RPL15, RPL18, RPL26, RPL27, RPL3, RPL30, RPL32, RPL35, RPL35A, RPL36A, RPL36A-HNRNPH2, RPL37, RPL37A, RPL39L, RPL5, RPL6,
RPL7L1, RPL9, RPLP0, RPLP1, RPN2, RPP14, RPP25, RPP25L, RPP38-DT, RPP40, RPPH1, RPRD1A, RPRD1B, RPRD2, RPS13, RPS19BP1, RPS27L, RPS28, RPS3A, RPS4X, RPS6KA6, RPS6KB1, RPS6KC1, RPSA2, RPUSD4,
RRAGA, RRAGC, RRM2B, RRN3, RRN3P3, RRP1, RRP15, RRP8, RRP9, RRS1, RSBN1, RSL1D1, RSL24D1, RSPH3, RSPH4A, RSPO4, RSPRY1, RSRC1, RSRC2, RSRP1, RSU1, RTCB, RTKN2, RTN4R, RTRAF,
RUFY2, RUSC2, RUSF1, RUVBL1, RWDD3, RXRA, RYR1, RYR3, S100A13, S100A16, S1PR1, S1PR2, S1PR3, S1PR5, SAC3D1, SACK1A, SACK1B, SACK1D, SAFB, SAFB2, SAMD12, SAMM50, SAMTOR, SAP18, SAP30,
SAP30L, SAR1A, SAR1B, SARNP, SARS2, SART1, SASS6, SAT2, SAYSD1, SBF2, SBK1, SCAF8, SCAMP1, SCAMP2, SCAMP5, SCAND2P, SCARA3, SCARB2, SCARF2, SCARNA17, SCD, SCD5, SCFD1, SCIN, SCLY,
SCMH1, SCML2, SCN1B, SCN3B, SCN4B, SCN5A, SCN8A, SCNM1, SCO2, SCT, SCYL1, SCYL2, SDAD1, SDC3, SDE2, SDF2, SDF4, SDHAF2, SDHAF4, SDHB, SDHC, SDHD, SDK2, SDR39U1, SEC11A,
SEC11C, SEC14L1, SEC14L5, SEC16A, SEC22A, SEC24A, SEC24B, SEC24D, SEC61A1, SEC61A2, SEC62, SECTM1, SEH1L, SELENBP1, SELENOF, SELENOM, SELENON, SELENOO, SELENOP, SELENOV, SEM1, SEMA4B, SEMA5A, SEMA7A, SENP1,
SENP6, SENP7, SEPHS2, SEPTIN10, SEPTIN11, SEPTIN8, SERAC1, SERBP1, SERHL2, SERP1, SERP2, SERPINA12, SERPINB8, SERPING1, SERTAD1, SERTAD3, SERTAD4, SESN1, SESN3, SETD6, SETDB1, SETMAR, SF1, SF3A1, SF3A2,
SF3B1, SFMBT1, SFPQ, SFRP5, SFT2D1, SFT2D2, SFXN1, SFXN2, SFXN3, SFXN4, SGCB, SGCE, SGF29, SGMS2, SGO1, SGO2, SGPP1, SGSM2, SGTA, SGTB, SH2B1, SH2B3, SH2D6, SH3BGR, SH3BGRL2,
SH3BGRL3, SH3BP5L, SH3GL2, SH3GL3, SH3GLB1, SH3PXD2B, SH3RF1, SHANK3, SHC4, SHD, SHF, SHISA2, SHISA3, SHISA4, SHISA6, SHISAL2B, SHKBP1, SHLD1, SHOX2, SHPK, SHPRH, SHROOM3, SHTN1, SIAH1, SIAH2,
SIDT2, SIGMAR1, SIK2, SIM2, SIPA1L3, SIRAL1, SIRT1, SIRT3, SIRT5, SIVA1, SIX3, SIX6, SKA2, SKA3, SKAP2, SKIC3, SKP1, SLAMF8, SLC11A2, SLC12A2, SLC12A8, SLC13A4, SLC15A1, SLC15A3, SLC15A4,
SLC16A1, SLC16A13, SLC16A8, SLC16A9, SLC18A2, SLC18B1, SLC19A1, SLC20A1, SLC20A2, SLC22A17, SLC22A2, SLC22A23, SLC22A3, SLC22A4, SLC22A5, SLC24A2, SLC25A10, SLC25A11, SLC25A12, SLC25A13, SLC25A15, SLC25A17, SLC25A18, SLC25A27, SLC25A3,
SLC25A30, SLC25A32, SLC25A33, SLC25A37, SLC25A39, SLC25A40, SLC25A44, SLC25A5, SLC25A51, SLC25A6, SLC27A6, SLC29A2, SLC29A4, SLC2A10, SLC2A13, SLC2A4, SLC2A5, SLC2A6, SLC30A10, SLC30A2, SLC30A7, SLC31A1, SLC35A3, SLC35A4, SLC35D2,
SLC35D3, SLC35D4, SLC35E3, SLC35E4, SLC35F1, SLC35F5, SLC35G2, SLC35H1, SLC36A4, SLC37A2, SLC38A6, SLC38A9, SLC39A1, SLC39A9, SLC43A2, SLC44A3, SLC49A4, SLC4A1AP, SLC4A3, SLC4A4, SLC51A, SLC5A3, SLC5A6, SLC60A1, SLC66A1,
SLC6A15, SLC6A4, SLC6A9, SLC71A1, SLC75A1, SLC7A11, SLC7A6, SLC7A6OS, SLC9A7, SLC9A7P1, SLC9A8, SLC9B1, SLC9D1, SLCO2A1, SLCO3A1, SLCO4A1, SLF2, SLFN13, SLFN5, SLIT2, SLITRK5, SLX4, SLX9, SMAD6, SMAGP,
SMAP1, SMAP2, SMARCA4, SMARCAL1, SMARCB1, SMARCD1, SMC1A, SMC1B, SMC2, SMC4, SMC6, SMCHD1, SMCR8, SMDT1, SMG5, SMG6, SMG9, SMIM10, SMIM11, SMIM13, SMIM15, SMIM19, SMIM20, SMIM43, SMIM8,
SMO, SMOC2, SMYD2, SMYD4, SNAP29, SNAPC3, SNAPIN, SNCAIP, SND1, SNF8, SNHG10, SNHG12, SNHG15, SNHG20, SNHG7, SNHG8, SNORA16A, SNORA17B, SNORA21, SNORA26, SNORA52, SNORA65, SNORD100, SNORD121B, SNORD12B,
SNORD29, SNORD36B, SNORD37, SNORD45C, SNORD46, SNORD52, SNORD74, SNORD79, SNORD80, SNRK, SNRNP200, SNRNP25, SNRNP40, SNRNP48, SNRPA1, SNRPB, SNRPB2, SNRPC, SNRPD2, SNRPD3, SNRPE, SNRPG, SNX13, SNX14, SNX15,
SNX16, SNX17, SNX2, SNX21, SNX29, SNX3, SNX32, SNX4, SNX7, SNX9, SOCS1, SOCS6, SOCS7, SOD2, SON, SORD, SOS2, SOWAHB, SOWAHC, SOWAHD, SOX1, SOX15, SP2, SP7, SP9,
SPAG16, SPAG5, SPAG5-AS1, SPAG7, SPAST, SPATA13, SPATA2, SPATA24, SPATA6L, SPC24, SPCS1, SPCS2, SPCS3, SPECC1, SPEF1, SPEG, SPG11, SPIB, SPICE1, SPIDR, SPIN3, SPIN4, SPINDOC, SPIRE2, SPMAP2,
SPMIP4, SPMIP5, SPN, SPOP, SPOPL, SPOUT1, SPPL2B, SPR, SPRING1, SPRTN, SPRYD3, SPRYD7, SPSB2, SPSB4, SPTAN1, SPTB, SPTSSA, SPTSSB, SRC, SRCIN1, SRD5A1, SREK1, SREK1IP1, SRGAP3, SRM,
SRP19, SRP72, SRPK1, SRPK2, SRPRA, SRRM1, SRRT, SRSF1, SRSF11, SRSF12, SRSF2, SRSF3, SRSF5, SRSF6, SRSF7, SRSF8, SRY, SS18, SS18L2, SSB, SSC4D, SSH1, SSH3, SSR1, SSR3,
SSR4, SSR4P1, SSTR3, SSTR5, SSU72, ST13, ST20, ST3GAL3, ST3GAL6, ST6GAL2, ST6GALNAC2, ST6GALNAC3, ST6GALNAC6, ST7L, ST8SIA2, ST8SIA5, STAG3L4, STAM, STAM2, STAMBPL1, STARD3NL, STARD7, STAT2, STAT6, STAU2,
STC2, STEAP1B, STK10, STK17B, STK25, STK32A, STK32B, STK35, STK36, STK38, STK39, STK4, STK40, STKLD1, STMN1, STMN3, STMP1, STOM, STON1, STON1-GTF2A1L, STPG1, STRADA, STRAP, STRIP1, STRIP2,
STRN3, STRN4, STT3A, STUB1, STUM, STX18, STX4, STX6, STXBP3, STXBP4, SUCLG1, SUGCT, SUGP1, SUGP2, SUGT1, SUGT1P1, SULT1A2, SULT1C2, SULT1C4, SUMF1, SUMF2, SUMO2, SUMO3, SUPT16H, SUPT4H1,
SUPT6H, SUPT7L, SURF1, SURF2, SURF4, SURF6, SUSD1, SUV39H2, SUZ12, SWI5, SWSAP1, SWT1, SYDE1, SYF2, SYK, SYNGR4, SYNJ2, SYNJ2BP, SYNJ2BP-COX16, SYNRG, SYS1, SYS1-DBNDD2, SYT12, SYT13, SYT14,
SYT2, SYT9, SYTL1, SYTL2, SYVN1, SZT2, TAB1, TAC3, TACC3, TACR3, TADA2A, TADA3, TAF10, TAF1A, TAF1B, TAF1D, TAF2, TAF5L, TAF6, TAF6L, TAF7, TAF8, TAFA4, TAFAZZIN, TAGLN,
TAMALIN, TANC1, TANGO2, TANGO6, TAOK1, TAPBPL, TAPT1, TARDBP, TATDN1, TATDN3, TAX1BP3, TBC1D1, TBC1D14, TBC1D15, TBC1D16, TBC1D17, TBC1D2, TBC1D20, TBC1D22A, TBC1D31, TBC1D32, TBC1D7, TBCB, TBCE, TBL3,
TBP, TBR1, TBX20, TBX4, TBXA2R, TCAIM, TCEA2, TCEA3, TCEAL8, TCEAL9, TCEANC2, TCF12, TCF21, TCF25, TCF7, TCN2, TCP1, TCP11L2, TCTA, TDP1, TDP2, TDRKH, TEAD2, TEC, TEF,
TEFM, TELO2, TENT2, TENT4B, TERT, TES, TEX10, TEX14, TEX22, TEX264, TEX30, TFAM, TFB1M, TFCP2L1, TFDP2, TFF3, TFIP11, TFPI2, TFPT, TFRC, TGFB3, TGFBI, TGFBR1, TGIF2, TGIF2-RAB5IF,
TGM6, TGOLN2, TGS1, THADA, THAP1, THAP10, THAP11, THAP2, THAP5, THAP7, THAP7-AS1, THAP9, THBS1, THBS3, THBS4, THEM4, THEM6, THEMIS2, THG1L, THNSL1, THNSL2, THOC5, THRAP3, THSD1P1, THUMPD1,
THUMPD3, THYN1, TIAL1, TIFA, TIGAR, TIGD1, TIGD4, TIGD5, TIGD7, TIMELESS, TIMM17A, TIMM21, TIMM44, TIMM8B, TIMM9, TIMMDC1, TIMP2, TINAGL1, TINF2, TIPE1, TIPIN, TIRAP, TJP1, TJP2, TK1,
TKFC, TKT, TLCD2, TLCD3B, TLE4, TLK2, TLN1, TLR3, TLR5, TM2D1, TM2D3, TM4SF1, TM7SF3, TM9SF1, TM9SF4, TMA16, TMBIM4, TMBIM6, TMC7, TMCC1, TMCO4, TMCO6, TMED1, TMED10, TMED3,
TMED4, TMED5, TMED8, TMED9, TMEFF2, TMEM101, TMEM106B, TMEM108, TMEM114, TMEM116, TMEM120A, TMEM121B, TMEM123, TMEM126A, TMEM128, TMEM129, TMEM130, TMEM131, TMEM131L, TMEM132E, TMEM132E-DT, TMEM135, TMEM138, TMEM141, TMEM143,
TMEM144, TMEM147, TMEM14C, TMEM150A, TMEM150C, TMEM151B, TMEM158, TMEM161B, TMEM164, TMEM165, TMEM168, TMEM169, TMEM171, TMEM176B, TMEM179B, TMEM184C, TMEM185B, TMEM192, TMEM200B, TMEM209, TMEM213, TMEM214, TMEM215, TMEM216, TMEM219,
TMEM223, TMEM234, TMEM237, TMEM243, TMEM248, TMEM25, TMEM250, TMEM258, TMEM260, TMEM263, TMEM267, TMEM272, TMEM33, TMEM39A, TMEM39B, TMEM41B, TMEM43, TMEM44, TMEM50A, TMEM50B, TMEM59, TMEM60, TMEM62, TMEM63C, TMEM68,
TMEM70, TMEM72, TMEM79, TMEM82, TMEM87B, TMEM88, TMEM8B, TMEM9, TMEM97, TMEM98, TMEM9B, TMLHE, TMOD3, TMPO, TMPPE, TMPRSS4, TMTC2, TMTC4, TMUB2, TMX4, TNFAIP8, TNFRSF11A, TNFRSF11B, TNFSF12, TNFSF12-TNFSF13,
TNFSF15, TNFSF9, TNK1, TNKS, TNNI1, TNPO1, TNPO3, TNRC6B, TOM1L1, TOMM20, TOMM20L, TOMM22, TOMM34, TOMM40, TOMM5, TONSL, TOP1, TOP2B, TOP3A, TOP6BL, TOPBP1, TOR1A, TOR1AIP1, TOR3A, TP53,
TP53BP1, TP53BP2, TP53TG1, TPD52, TPD52L1, TPGS1, TPGS2, TPI1P2, TPK1, TPR, TPRA1, TPT1, TPX2, TRABD2A, TRAF2, TRAF3IP2-AS1, TRAF6, TRAF7, TRAIP, TRAM1L1, TRAM2, TRAP1, TRAPPC1, TRAPPC10, TRAPPC12,
TRAPPC13, TRAPPC14, TRAPPC2, TRAPPC2L, TRAPPC4, TREML2, TRIAP1, TRIB3, TRIL, TRIM11, TRIM21, TRIM23, TRIM25, TRIM32, TRIM33, TRIM37, TRIM38, TRIM41, TRIM44, TRIM45, TRIM52, TRIM56, TRIM59, TRIM6-TRIM34, TRIM61,
TRIM62, TRIO, TRIP11, TRIP12, TRIP13, TRIP6, TRMT1, TRMT10C, TRMT11, TRMT13, TRMT1L, TRMT2A, TRMT5, TRMT6, TRNT1, TRPC1, TRPC4, TRPM7, TRPV4, TRRAP, TSC1, TSC22D2, TSEN15, TSEN2, TSEN34,
TSG101, TSGA10, TSHZ2, TSLIG1, TSLIG3C, TSN, TSPAN33, TSPAN5, TSPAN6, TSPAN9, TSPYL3, TSPYL4, TSSK6, TST, TTC12, TTC13, TTC14, TTC17, TTC19, TTC21B, TTC23L, TTC27, TTC28-AS1, TTC3, TTC32,
TTC41P, TTC7A, TTC8, TTF2, TTI1, TTK, TTLL1, TTLL3, TTLL4, TTLL6, TTLL7, TUBA1B, TUBA1C, TUBA4B, TUBA8, TUBB3, TUBD1, TUBG1, TUBGCP3, TUBGCP4, TUFM, TUG1, TULP3, TUT1, TUT4,
TUT7, TWIST2, TWNK, TXLNA, TXN, TXN2, TXNDC11, TXNDC16, TXNDC17, TXNL1, TXNL4A, TYK2, TYMS, TYMSOS, TYW2, TYW3, TYW5, U2AF1, UAP1, UBAC2-AS1, UBALD1, UBAP1, UBAP2, UBAP2L, UBE2A,
UBE2C, UBE2D3, UBE2E3, UBE2G1, UBE2K, UBE2L6, UBE2M, UBE2N, UBE2Q1, UBE2Q2, UBE2Q2P1, UBE2R2, UBE2S, UBE2V2, UBE3A, UBE4B, UBFD1, UBIAD1, UBL3, UBLCP1, UBN2, UBQLN2, UBR2, UBR4, UBTD1,
UBTD2, UBXN1, UBXN2A, UBXN6, UBXN8, UCHL3, UCHL5, UEVLD, UFC1, UFD1, UFL1, UFSP2, UGCG, UGDH, UGGT2, UGT1A6, UGT3A2, UHMK1, UHRF2, ULBP1, ULBP2, ULBP3, ULK2, UMPS, UNC119,
UNC13D, UNC50, UNC79, UPB1, UPF2, UPF3A, UPF3B, UPK3B, UPP1, UPRT, UQCC1, UQCR11, UQCRQ, URGCP, UROD, UROS, USE1, USF1, USF3, USO1, USP1, USP13, USP16, USP19, USP31,
USP34, USP35, USP46, USP48, USP49, USP5, USP51, USP53, USP9X, USPL1, UTP15, UTP18, UTP23, UTP25, UTP3, UVSSA, UXT, VAMP4, VAMP8, VANGL1, VAPA, VASH1, VAV2, VBP1, VCAN,
VCF1, VCF2, VDAC3, VDR, VEGFC, VEZF1, VEZT, VGLL3, VILL, VIRMA, VKORC1, VKORC1L1, VLDLR, VMA22, VMP1, VPS13A, VPS13B, VPS26A, VPS26B, VPS26C, VPS28, VPS29, VPS33A, VPS35, VPS35L,
VPS37A, VPS37B, VPS37C, VPS45, VPS4B, VPS50, VPS9D1, VRK2, VRK3, VSTM2B, VSTM5, VTI1A, VTI1B, VWA2, VWA3A, VWA5B1, VWA8, VWC2, VWCE, VWDE, VWF, WAC, WARS2, WASF1, WASF3,
WASH2P, WASHC4, WASL, WBP1, WDFY2, WDFY3, WDFY3-AS2, WDPCP, WDR11, WDR12, WDR20, WDR26, WDR27, WDR3, WDR4, WDR43, WDR48, WDR55, WDR5B, WDR6, WDR76, WDR77, WDR82, WDR83, WDR83OS,
WDR86, WDR87, WDR89, WDR91, WFS1, WIPF1, WNK4, WNT10A, WNT3A, WNT7A, WNT9B, WRN, WRNIP1, WSB1, WSCD1, WTAP, WTIP, XKR8, XKR9, XPA, XPC, XPNPEP3, XPO1, XPO4, XPO5,
XPR1, XRCC3, XRCC4, XRCC6, XRN1, XRN2, XRRA1, XTBD1, XXYLT1, XYLB, XYLT1, YAE1, YARS2, YBEY, YBX1, YDJC, YEATS4, YES1, YIF1B, YIPF3, YJU2, YOD1, YPEL1, YPEL3, YRDC,
YTHDF2, YTHDF3, YWHAB, YWHAG, YWHAQ, YY1, YY1AP1, ZBED1, ZBED11, ZBED3, ZBED4, ZBED5, ZBED6, ZBED8, ZBTB10, ZBTB2, ZBTB20, ZBTB26, ZBTB3, ZBTB4, ZBTB40, ZBTB43, ZBTB45, ZBTB49, ZBTB6,
ZBTB7B, ZBTB8B, ZC2HC1A, ZC3H12C, ZC3H14, ZC3H15, ZC3H6, ZC3H7A, ZC3HAV1L, ZC3HC1, ZCCHC10, ZCCHC17, ZCCHC24, ZCCHC7, ZCCHC8, ZCCHC9, ZDHHC14, ZDHHC16, ZDHHC17, ZDHHC2, ZDHHC21, ZDHHC22, ZDHHC23, ZDHHC4, ZDHHC5,
ZDHHC6, ZDHHC7, ZFAND2B, ZFAND4, ZFAND6, ZFC3H1, ZFHX3, ZFHX4, ZFP1, ZFP2, ZFP3, ZFP30, ZFP37, ZFP64, ZFP82, ZFPL1, ZFPM2, ZFX, ZFYVE16, ZFYVE21, ZFYVE26, ZIK1, ZKSCAN3, ZKSCAN5, ZMAT3,
ZMAT4, ZMAT5, ZMPSTE24, ZMYM1, ZMYM2, ZMYM3, ZMYM5, ZMYM6, ZMYND10, ZMYND12, ZMYND19, ZNF10, ZNF107, ZNF114, ZNF133, ZNF14, ZNF141, ZNF146, ZNF148, ZNF154, ZNF16, ZNF160, ZNF18, ZNF180, ZNF184,
ZNF20, ZNF200, ZNF204P, ZNF207, ZNF212, ZNF214, ZNF215, ZNF23, ZNF232, ZNF234, ZNF250, ZNF260, ZNF266, ZNF273, ZNF274, ZNF276, ZNF282, ZNF295-AS1, ZNF30, ZNF300, ZNF302, ZNF304, ZNF317, ZNF318, ZNF326,
ZNF331, ZNF334, ZNF335, ZNF337, ZNF33B, ZNF343, ZNF345, ZNF346, ZNF358, ZNF365, ZNF37BP, ZNF382, ZNF385B, ZNF385D, ZNF391, ZNF396, ZNF397, ZNF41, ZNF410, ZNF426, ZNF428, ZNF429, ZNF431, ZNF433, ZNF436-AS1,
ZNF44, ZNF440, ZNF443, ZNF446, ZNF45, ZNF460, ZNF468, ZNF470, ZNF473, ZNF48, ZNF483, ZNF490, ZNF496, ZNF497, ZNF506, ZNF511, ZNF512, ZNF513, ZNF525, ZNF527, ZNF529, ZNF542P, ZNF544, ZNF546, ZNF551,
ZNF555, ZNF559-ZNF177, ZNF561, ZNF562, ZNF564, ZNF565, ZNF566, ZNF568, ZNF569, ZNF57, ZNF573, ZNF574, ZNF575, ZNF576, ZNF577, ZNF579, ZNF582, ZNF583, ZNF592, ZNF593, ZNF595, ZNF613, ZNF614, ZNF615, ZNF616,
ZNF619, ZNF620, ZNF621, ZNF622, ZNF624, ZNF625, ZNF625-ZNF20, ZNF627, ZNF629, ZNF630, ZNF638, ZNF655, ZNF660, ZNF663P, ZNF665, ZNF667, ZNF670, ZNF670-ZNF695, ZNF672, ZNF675, ZNF687, ZNF689, ZNF691, ZNF701, ZNF702P,
ZNF704, ZNF706, ZNF718, ZNF721, ZNF724, ZNF738, ZNF74, ZNF740, ZNF747, ZNF749, ZNF75A, ZNF761, ZNF765, ZNF766, ZNF77, ZNF777, ZNF780A, ZNF783, ZNF784, ZNF785, ZNF786, ZNF787, ZNF788P, ZNF789, ZNF79,
ZNF790, ZNF791, ZNF792, ZNF793, ZNF805, ZNF808, ZNF816, ZNF816-ZNF321P, ZNF821, ZNF823, ZNF829, ZNF83, ZNF830, ZNF836, ZNF839, ZNF84, ZNF850, ZNF853, ZNF875, ZNF883, ZNF90, ZNF93, ZNHIT1, ZNHIT3, ZNRF2P1,
ZNRF3, ZPBP, ZPR1, ZRANB3, ZRSR2, ZSCAN16, ZSCAN21, ZSCAN22, ZSCAN25, ZSCAN26, ZSCAN9, ZSWIM5, ZSWIM6, ZSWIM7, ZYG11A
